glycerol metabolic process (GO:0006071)
Mus musculus, miEAA, GO Annotations indirect mature

microRNAs (10):
- mmu-miR-1195
- mmu-miR-128-3p
- mmu-miR-298-5p
- mmu-miR-3089-5p
- mmu-miR-338-3p
- mmu-miR-501-5p
- mmu-miR-615-5p
- mmu-miR-665-3p
- mmu-miR-709
- mmu-miR-804
